Organism: Homo sapiens
Source: Harmonizome dataset GO Biological Process Annotations 2015
Set type: biological process

Genes (8):
- AQP2 (aquaporin 2)
- CFL1 (cofilin 1)
- CFL2 (cofilin 2)
- DSTN (destrin, actin depolymerizing factor)
- MICAL1 (microtubule associated monooxygenase, calponin and LIM domain containing 1)
- MICAL2 (microtubule associated monooxygenase, calponin and LIM domain containing 2)
- MICAL3 (microtubule associated monooxygenase, calponin and LIM domain containing 3)
- VIL1 (villin 1)

Gene set: actin filament depolymerization
Disassembly of actin filaments by the removal of actin monomers from a filament. (Gene Ontology, GO_0030042)
Link: http://amigo.geneontology.org/amigo/term/GO:0030042
